Structure: SPso3L
Species: Caenorhabditis elegans
Database: Alliance of Genome Resources curated wild-type expression
Description: Socket of male copulatory spicule
Identifier: WBbt:0004954
Parent terms: is a SPsoL

Genes expressed here (1):
- dbl-1 (Protein dbl-1): (Nematoda Life Stage, in situ reporter) PMID:9847238
